Organism: Candida tropicalis MYA-3404
Source: Gene Ontology annotations
Aspect: biological process
Evidence codes: IEA electronic annotation

Genes annotated directly (2):
- CTRG_00764 (rRNA-processing protein): acts upstream of or within, IEA
- TFP1 (H(+)-transporting V1 sector ATPase subunit A): acts upstream of or within, IEA

GO term: intein-mediated protein splicing
The removal of an internal amino acid sequence (an intein) from a protein during protein maturation; the excision of inteins is precise and the N- and C-terminal exteins are joined by a normal peptide bond. Protein splicing involves 4 nucleophilic displacements by the 3 conserved splice junction residues.
Identifier: GO:0016539
Parent terms: is a protein splicing
